cell fate specification
Homo sapiens, miEAA, miRPathDB GO Biological process mature

microRNAs (6):
hsa-miR-140-5p hsa-miR-145-5p hsa-miR-128-1-5p hsa-miR-34a-5p hsa-miR-128-2-5p hsa-miR-1181
